# immune response (GO:0006955)

Organism: Rattus norvegicus
Source: miEAA, GO Annotations indirect mature

microRNAs (8):
- rno-miR-144-3p
- rno-miR-146a-5p
- rno-miR-29a-3p
- rno-miR-320-3p
- rno-miR-344b-1-3p
- rno-miR-351-3p
- rno-miR-378a-3p
- rno-miR-9a-5p
